Gene set: Mouse 138 L2 IT ENTl
Species: Mus musculus
Database: Enrichr library Allen Brain Atlas 10x scRNA 2021
Set type: marker genes of a cell type
Resource: https://portal.brain-map.org/

Up-regulated or higher (98):
- Trappc12 (trafficking protein particle complex 12)
- Fndc3b (fibronectin type III domain containing 3B)
- Prkaa2 (protein kinase, AMP-activated, alpha 2 catalytic subunit)
- Lyrm4 (LYR motif containing 4)
- Med12l (mediator complex subunit 12-like)
- Msl1 (male specific lethal 1)
- Trim17 (tripartite motif-containing 17)
- Cpeb4 (cytoplasmic polyadenylation element binding protein 4)
- Ppp2r5a (protein phosphatase 2, regulatory subunit B', alpha)
- Srrd (SRR1 domain containing)
- Tbcd (tubulin-specific chaperone d)
- Casp3 (caspase 3)
- Zdhhc22 (zinc finger, DHHC-type containing 22)
- Rmnd5a (required for meiotic nuclear division 5 homolog A)
- Dnlz (DNL-type zinc finger)
- Zc3h6 (zinc finger CCCH type containing 6)
- Smim20 (small integral membrane protein 20)
- Ccng1 (cyclin G1)
- Kcnj4 (potassium inwardly-rectifying channel, subfamily J, member 4)
- Igfbp5 (insulin-like growth factor binding protein 5)
- Rtn2 (reticulon 2 (Z-band associated protein))
- Phip (pleckstrin homology domain interacting protein)
- Neo1 (neogenin)
- Fabp3 (fatty acid binding protein 3, muscle and heart)
- Ankrd28 (ankyrin repeat domain 28)
- Lamc2 (laminin, gamma 2)
- Tcp1 (t-complex protein 1)
- Gatad1 (GATA zinc finger domain containing 1)
- Limd2 (LIM domain containing 2)
- Mid2 (midline 2)
- Syt14 (synaptotagmin XIV)
- Ctps2 (cytidine 5'-triphosphate synthase 2)
- Ttc39b (tetratricopeptide repeat domain 39B)
- Brdt (bromodomain, testis-specific)
- Dgat2 (diacylglycerol O-acyltransferase 2)
- Gprin1 (G protein-regulated inducer of neurite outgrowth 1)
- Klf6 (Kruppel-like transcription factor 6)
- Dtl (denticleless E3 ubiquitin protein ligase)
- Extl3 (exostosin-like glycosyltransferase 3)
- Tox3 (TOX high mobility group box family member 3)
- Strada (STE20-related kinase adaptor alpha)
- Zfp622 (zinc finger protein 622)
- Hace1 (HECT domain and ankyrin repeat containing, E3 ubiquitin protein ligase 1)
- Mtch2 (mitochondrial carrier 2)
- Hs6st1 (heparan sulfate 6-O-sulfotransferase 1)
- Nfu1 (NFU1 iron-sulfur cluster scaffold)
- Sdhaf4 (succinate dehydrogenase complex assembly factor 4)
- Rab22a (RAB22A, member RAS oncogene family)
- Rasd2 (RASD family, member 2)
- Fam3c (FAM3 metabolism regulating signaling molecule C)
- Comt (catechol-O-methyltransferase)
- Gpr137c (G protein-coupled receptor 137C)
- Sh3kbp1 (SH3-domain kinase binding protein 1)
- 2810455O05Rik (RIKEN cDNA 2810455O05 gene)
- Ints7 (integrator complex subunit 7)
- Mxd4 (Max dimerization protein 4)
- Pcdh11x (protocadherin 11 X-linked)
- Chuk (conserved helix-loop-helix ubiquitous kinase)
- Rspo3 (R-spondin 3)
- Hmbox1 (homeobox containing 1)
- Rasgef1c (RasGEF domain family, member 1C)
- St6gal2 (beta galactoside alpha 2,6 sialyltransferase 2)
- Lsm7 (LSM7 homolog, U6 small nuclear RNA and mRNA degradation associated)
- Kcnc4 (potassium voltage gated channel, Shaw-related subfamily, member 4)
- Haus2 (HAUS augmin-like complex, subunit 2)
- Ints6 (integrator complex subunit 6)
- Rapgef4os1 (Rap guanine nucleotide exchange factor (GEF) 4, opposite strand 1)
- Ypel2 (yippee like 2)
- Qser1 (glutamine and serine rich 1)
- Kif21b (kinesin family member 21B)
- Auh (AU RNA binding protein/enoyl-coenzyme A hydratase)
- Jpt1 (Jupiter microtubule associated homolog 1)
- P2ry14 (purinergic receptor P2Y, G-protein coupled, 14)
- Sesn1 (sestrin 1)
- Arhgef15 (Rho guanine nucleotide exchange factor 15)
- Phactr2 (phosphatase and actin regulator 2)
- Amn1 (antagonist of mitotic exit network 1)
- Klhdc1 (kelch domain containing 1)
- Ints9 (integrator complex subunit 9)
- Tmed7 (transmembrane p24 trafficking protein 7)
- Tgfbrap1 (transforming growth factor, beta receptor associated protein 1)
- Jun (Jun proto-oncogene, AP-1 transcription factor subunit)
- Ccdc57 (coiled-coil domain containing 57)
- Lancl2 (LanC (bacterial lantibiotic synthetase component C)-like 2)
- Kctd17 (potassium channel tetramerisation domain containing 17)
- Coa8 (cytochrome c oxidase assembly factor 8)
- Fuom (fucose mutarotase)
- Pkib (protein kinase inhibitor beta, cAMP dependent, testis specific)
- Gm20275 (predicted gene, 20275)
- Hrk (harakiri, BCL2 interacting protein (contains only BH3 domain))
- Klhl24 (kelch-like 24)
- Osbp2 (oxysterol binding protein 2)
- Ypel5 (yippee like 5)
- Agfg1 (ArfGAP with FG repeats 1)
- Znrf1 (zinc and ring finger 1)
- Smim12 (small integral membrane protein 12)
- Kansl1l (KAT8 regulatory NSL complex subunit 1-like)
- Mrps28 (mitochondrial ribosomal protein S28)

Down-regulated or lower (10):
- Ablim1 (actin-binding LIM protein 1)
- Adcy2 (adenylate cyclase 2)
- Ahi1 (Abelson helper integration site 1)
- Cacng2 (calcium channel, voltage-dependent, gamma subunit 2)
- Ebf1 (early B cell factor 1)
- Hnrnph3 (heterogeneous nuclear ribonucleoprotein H3)
- Nfix (nuclear factor I/X)
- Ntrk3 (neurotrophic tyrosine kinase, receptor, type 3)
- Rbfox1 (RNA binding protein, fox-1 homolog (C. elegans) 1)
- Spag5 (sperm associated antigen 5)
